response to growth hormone
Arabidopsis thaliana, Gene Ontology annotations

Any process that results in a change in state or activity of a cell or an organism (in terms of movement, secretion, enzyme production, gene expression, etc.) as a result of a growth hormone stimulus. Growth hormone is a peptide hormone that binds to the growth hormone receptor and stimulates growth.

Identifier: GO:0060416
Synonyms: response to growth hormone stimulus
Parent terms: is a response to peptide hormone
Aspect: biological process
Evidence codes: IEP expression pattern

Genes annotated directly (1):
- ERD9 (Glutathione S-transferase family protein): acts upstream of or within, IEP PMID:20935176
